# hng3 (hinge3)

Organism: Drosophila melanogaster
Source: ChIP-Atlas target genes
Method: ChIP-seq peaks within 1 kb of the transcription start site, averaged over public experiments; at most 1,000 genes are listed

Genes ranked by mean peak score (985):
ORY, eIF2Bbeta, Ugalt, CG11050, CG14100, His2B:CG33904, His2B:CG33898, His2B:CG33896, His2B:CG33894, His2B:CG33892, His2B:CG33890, His2B:CG33868, His2A:CG33865, His2A:CG33862, His2A:CG33850, His2A:CG33847, His2A:CG33844, His2A:CG33841, His2A:CG33838, His2A:CG33835, His2A:CG33832, His2A:CG33808, px, mRpL41, CG8079,
CG18549, His2B:CG33910, His2B:CG33908, His2B:CG33906, His2B:CG33902, His2B:CG33900, His2B:CG33888, His2B:CG33886, His2B:CG33884, His2B:CG33882, His2B:CG33880, His2B:CG33878, His2B:CG33876, His2B:CG33874, His2B:CG33872, His2B:CG33870, Tcs5, CHMP2B, Mtl, CG5611, mRpS10, CG34316, Art3, ph-p, Hsp70Ba,
PNPase, Gprk2, mRpS23, CenG1A, Ssl1, Chro, Fkbp14, Dpit47, Adf1, CIA30, CG7601, CG1888, Pex11, CG8320, CG17294, CG13390, Lk6, Tina-1, gish, CG13921, mRpL23, CG9004, CG1635, HmgZ, Elp5,
CG1275, Btk, CG9663, ytr, eIF6, LPCAT, MFS18, TRAM, Sox14, GstE13, Hsp27, CG11857, CG1907, chif, tank, CG12194, pds5, Mppe, Gapdh2, l(2)gd1, Reps, CG1792, Mnat9, brm, Arl1,
Tat, Shc, SLIRP2, Mkk4, CG3552, CG3437, Sesn, CG46429, cbt, Fbw5, CG9147, His1:CG33864, His1:CG33849, His1:CG33846, His1:CG33843, His1:CG33840, His1:CG33837, His1:CG33804, Rtnl1, msi, for, CG1142, CG32243, CG11357, Hsp70Ab,
Hsp70Aa, CG31145, CG7632, CG11309, osp, larp, CG8372, CG8360, CG8353, brat, cu, MFS10, Fhos, chn, eIF4EHP, CG18428, Alh, CG5757, CG5098, mub, fws, Lamtor3, Bulli, CG10147, CG4496,
PAN3, prage, Kmn2, CG2698, REPTOR, Pdrg1, Pal1, Mef2, CG7988, sp3, CG7183, Ing5, CG7099, frc, Coq4, CG32176, Ptpmeg2, CG9399, Dll, CG17726, RluA-1, moody, org-1, bves, Stt3A,
Ubi-p63E, E23, UbcE2H, His3:CG33866, His3:CG33863, His3:CG33860, His3:CG33857, His3:CG33854, His3:CG33851, His3:CG33848, His3:CG33845, His3:CG33842, His3:CG33839, His3:CG33836, His3:CG33833, His3:CG33815, His3:CG33812, His3:CG33809, His3:CG33806, His3:CG33803, His3:CG31613, PIG-F, Lon, hng3, ImpL2,
CG46460, Reph, alc, CG8788, CG44286, Tmem18, DUBAI, Cyt-c-d, CG31808, aay, CG32772, koko, Wdr37, Oatp30B, His4:CG33909, His4:CG33905, His4:CG33903, His4:CG33901, His4:CG33889, His4:CG33887, His4:CG33885, His4:CG33883, His4:CG31611, Mad, CG8036,
RapGAP1, Piezo, Acbp1, Dok, Phf5a, CG31638, CG32767, CG4741, Adck1, elav, His3:CG33830, His3:CG33827, His3:CG33824, His3:CG33821, His3:CG33818, Trp1, fray, CG7694, CG13018, CG13016, Eogt, CG1607, brwl, CG3009, SkpA,
Hmt4-20, mlt, ASPP, Smg5, Ance, mRpL24, betaggt-I, gdl-ORF39, gdl, Z600, CG7841, Idh3g, CG4743, CG31635, RasGAP1, CG42327, Atf3, CG42354, CG42353, RpL7, Ripalpha, CG17834, bowl, CG31431, CG31174,
ninaG, Ptp4E, Sptz, mgr, Irbp, Snp, CG13501, Tsp5D, CG10479, CG13631, Grip71, Faf2, Cyp6u1, Ufsp1, alphaCOP, CG13919, Fem-1, MYPT-75D, tst, gro, Lpin, pigs, Pax, CG13085, Alp12,
Lmpt, tin, mRpS2, Mon1, Vps33B, Fur1, amon, His4:CG33899, His4:CG33897, His4:CG33895, His4:CG33893, His4:CG33891, His2A:CG33829, His2A:CG33826, His2A:CG33823, His2A:CG33820, His2A:CG33817, His2A:CG33814, His2A:CG31618, CBP, p38a, CG6178, CG3961, Vti1b, Vha100-2,
rudhira, Ent2, Trmt6, bbx, C1GalTA, dnc, Cp190, CG4338, CG11151, gce, bark, CG7639, Ip6k, scramb2, Sk2, Rme-8, Msp300, Hexo2, CG31789, CG10413, Cyt-c-p, out, CG8892, CG34126, CG10628,
Dus3, Hsp70Bb, CG31612, Glyp, sds22, Gmd, CG3792, Brf, SMC1, Hsp68, His1:CG33813, His1:CG31617, magu, ph-d, Pih1D1, MRP, Kal1, CG5846, CG4658, sea, dpr16, Hpf1, Diap1, rdgC, papi,
RpL32, CG7943, CG5953, Toll-7, PTPMT1, Hrd3, mrj, CG17698, mars, CG13101, eEF1gamma, sff, Kah, PIG-G, CG1602, elm, MED27, Alg3, Drat, Hr96, EMC6, CG9135, IleRS, His4:CG33907, His1:CG33852,
His1:CG33807, Hem, Kank, E(z), Cnep1r2, sgg, Hex-A, eas, CG2004, CG1785, CG4497, tzn, CG3698, CG12643, SMC6, RpL14, Nelf-E, CG6204, CG3744, CG31381, CG11089, kuk, Keap1, CG1965, CG1105,
POSH, Ns2, Hsp83, His2B:CG17949, CG14965, RpS27, Nup37, Boot, Ucp4A, CG8142, Tnpo-SR, Snapin, HemK2, Uba2, Cds, His2A:CG33859, His2A:CG33856, His2A:CG33853, Tsp42El, CG1737, simj, corolla, ND-24, Csk, orb,
TBC1d7, Myo95E, Gdap2, Cdc16, CG10068, Polr2B, CG13896, Baldspot, 140up, Elp6, Dic1, PlexA, Icmt, mRpL20, yin, CG2930, loj, CG10467, aru, CG31886, pico, MED15, CG4297, Vha16-5, Muc30E,
CG12299, sgll, Tre1, CG2993, Act5C, lin-52, Setd3, CG4586, CG15771, sbb, nebu, RpL41, NaCP60E, Ldh, l(2)k01209, cnk, PIG-M, NC2alpha, CG42381, CG42380, CG42379, CG6966, Hsp26, Dad1, CG13384,
pdgy, CG42394, CG6511, CG32022, CG10555, Gk1, CG13876, NFAT, ver, Gcn5, ND-ASHI, Fum1, Polr2H, CG11247, Hsp70Bc, mei-41, TH1, CG10602, wde, CG1943, CG12935, Mhcl, Reg-5, Src64B, RpL11,
CG2246, Gorab, CG4259, CG1227, Dtwd2, bchs, Gyg, CG44245, l(2)k09848, CG7849, Cyt-b5, P5CDh1, CG34056, CG7737, nej, SerRS, CG18476, CG17260, Pyroxd1, CG10747, pes, Atet, jp, CG33453, sick,
Tango1, lama, Or88a, CG46456, CG12402, blw, CG42260, U2af50, RpL23A, PIG-Q, CG3544, Fer2LCH, Fer1HCH, nkd, CG4709, CG13126, pbl, Nuak, His4:CG33869, His1:CG33801, CG6565, Bdp1, Vha14-1, Rap1, Ino80,
DEF8, Gmppa, Aptx, sdk, scat, cpo, FucTB, CG4914, CG34417, E(spl)mdelta-HLH, CG43116, lawc, Trf2, Qtzl, InR, CG18789, scb, Rh5, mod(mdg4), CG9338, Hsp70Bbb, nrv1, aralar1, Zw, OtopLa,
Taf5, RnrS, Pex6, CG34231, CG5916, Mic26-27, E(spl)m7-HLH, CG12093, Atg2, Regnase-1, CG32196, Mgstl, CG14762, CG4707, CG42361, CG42360, Top1, Ctps, SrpRbeta, RhoGAP93B, Fbxl4, Dus2, Argk1, CG44569, fkh,
bbg, Trpm, CG5335, Hsp22, CG4456, mrt, Pss, JMJD6, Muted, CG7071, Nubp2, CG31523, cic, D19B, CG43293, PolD2, CG13933, l(3)L1231, spas, l(3)psg2, Miro, Eip75B, CG5541, CG1827, SLC5A11,
CG8419, eIF3c, Tsf2, Pmm2, CG34242, CCHa1-R, sls, CAH3, sm, Rbsn-5, PAPLA1, sut1, slv, barc, SA1, Gas41, Duox, CG6962, CG31368, CG17896, CG17778, Aef1, CG6345, CG5910, pre-mod(mdg4)-Y,
pre-mod(mdg4)-X, pre-mod(mdg4)-W, pre-mod(mdg4)-V, pre-mod(mdg4)-U, pre-mod(mdg4)-E, pre-mod(mdg4)-C, pre-mod(mdg4)-AE, pre-mod(mdg4)-AD, pre-mod(mdg4)-AB, CG7810, CG7806, pont, plh, Sirt6, isoQC, gus, Pex10, CG5969, CG32428, CG2258, CG12099, aph-1, Snx21, CG3638, Best1,
spi, Oscillin, CG7668, stumps, Usp47, Sans, SCCRO3, Naam, DnaJ-1, Dh31-R, fl(2)d, Tbcd, Rev1, Reck, MED30, Hsc70-5, CG8531, CG13339, CG11723, RpL24, Msr-110, Fbl6, CG16957, tai, CG9586,
row, CG8128, CG5001, wrd, spri, mrn, Vps36, TppII, Obp99b, ND-MWFE, Myo61F, Liprin-beta, CG15118, CG15111, CG12301, SteXh:CG42398, ds, Dysb, alien, Ttc19, Try29F, Treh, ITP, CG18661, CG10527,
Acn, CAP, gnu, NHP2, CG10165, yps, egh, ZnT63C, Hsp110, GluProRS, GCS2beta, CG9948, CG5131, CG43736, CG14968, CG10077, AP-1sigma, Best2, Stat92E, RpL22, Cftr, CG32182, Adgf-A2, LanA, CG12316,
Rab5, subdued, CG2865, qless, mRpL32, Hmbs, SuUR, Sec6, SMC2, RpS20, RpL30, Hsp23, GILT2, Ercc1, CG45101, CG32075, CG2211, CG17271, Atg7, SNF4Agamma, wun, otk, dpr19, Timp, Pde6,
Moe, CG33303, tutl, Spred, BEAF-32, RpL13, Dref, Nsun5, Dsp1, CG9921, CG42359, wmd, levy, brk, Svil, RpL34b, RanGAP, Hs2st, Flo2, ERR, Coq7, CG8132, CG8034, CG44838, CG42268,
CG32590, CG3036, Grx5, Atg18a, CG8306, hts, GILT1, ReepA, Jon99Cii, unc-119, bin3, Fsn, Dp, Son, Kap-alpha3, shep, Ugt35D1, Ten-a, Gcn2, Rdh1, CG11362, cact, SCCRO4, Pex23, mtSSB,
CG5096, Pbgs, chk, CG45092, pll, garz, TfIIA-L, RpL4, MED17, CstF64, CG8841, CG31224, CG13671, CG12321, BCAS2, Arl5, phr, CG30383, senju, eIF3h, CG5515, yuri, chb, alpha-Man-Ib, Xe7,
Pdhb, Atg17, AsnS, Ac78C, Tab2, Dph1, bun, shot, CG8517, CG18128, CG10600, plu, RpS18, CG8908, pzg, Poxm, CG17075, CG12974, RpS16, CycE, CG4294, conv, Sps1, RpL37A, Cyp28d1,
RpL23, CG13531, CG43163, Tom7, SIDL, Mms19, Kat60, Irbp18, CG8229, CG33199, CG12241, APP-BP1, zf30C, sgl, mts, Rack1, Spec2, RpL13A, GstE12, Dph4, mtd, mRpS21, by, Droj2, spn-B,
Afti, ATPsynE, Ugt36D1, shn, ogre, Utx, Thor, Nacalpha, kek4, RpS25, RpL18A, Mcad, MESR4, CG4820, Ank2, Hnf4, MFS9, CG9743, Mtap, CG6550, CG13901, CG13887, bcd, RpS4, RpL19,
CG3776, eIF1, RpL28, aos, CG42240, puc, Sox102F, vib, mRpL37, jigr1, Rbp1, phr6-4, CG46339, CG2608, Mitf, SREBP, Gyc76C, CG42637, piwi, RpLP1, Cyp28d2, CG13690, Srp72, Septin2, Sec61alpha,
Daxx, rau, Tpst, RpL18, Neos, N, CG46311, Ama, Jon99Ci, 18w
